Autoimmune lymphoproliferative syndrome due to CTLA4 haploinsuffiency ORPHA:436159
Homo sapiens, Enrichr library Orphanet Augmented 2021

Set type: genes associated with a disease
Resource: http://www.orphadata.org/

Genes (101):
- BTLA (B and T lymphocyte associated)
- CCR5 (C-C motif chemokine receptor 5)
- CCR7 (C-C motif chemokine receptor 7)
- CD2 (CD2 molecule)
- CD247 (CD247 molecule)
- CD28 (CD28 molecule)
- CD3D (CD3 delta subunit of T-cell receptor complex)
- CD3E (CD3 epsilon subunit of T-cell receptor complex)
- CD3G (CD3 gamma subunit of T-cell receptor complex)
- CD40LG (CD40 ligand)
- CD48 (CD48 molecule)
- CD5 (CD5 molecule)
- CD6 (CD6 molecule)
- CD7 (CD7 molecule)
- CD8B (CD8 subunit beta)
- CD96 (CD96 molecule)
- CST7 (cystatin F)
- CTLA4 (cytotoxic T-lymphocyte associated protein 4)
- CXCR3 (C-X-C motif chemokine receptor 3)
- CYTIP (cytohesin 1 interacting protein)
- FASLG (Fas ligand)
- GBP5 (guanylate binding protein 5)
- GIMAP4 (GTPase, IMAP family member 4)
- GIMAP5 (GTPase, IMAP family member 5)
- GIMAP7 (GTPase, IMAP family member 7)
- GNLY (granulysin)
- GPR171 (G protein-coupled receptor 171)
- GPR174 (G protein-coupled receptor 174)
- GZMA (granzyme A)
- GZMB (granzyme B)
- GZMH (granzyme H)
- GZMK (granzyme K)
- GZMM (granzyme M)
- ICOS (inducible T cell costimulator)
- IFNG (interferon gamma)
- IL18RAP (interleukin 18 receptor accessory protein)
- IL2RA (interleukin 2 receptor subunit alpha)
- IL2RB (interleukin 2 receptor subunit beta)
- IL2RG (interleukin 2 receptor subunit gamma)
- ITK (IL2 inducible T cell kinase)
- JAML (junction adhesion molecule like)
- KLRB1 (killer cell lectin like receptor B1)
- LTB (lymphotoxin beta)
- P2RY10 (P2Y receptor family member 10)
- PDCD1 (programmed cell death 1)
- PRF1 (perforin 1)
- PTPRC (protein tyrosine phosphatase receptor type C)
- PYHIN1 (pyrin and HIN domain family member 1)
- SCML4 (Scm polycomb group protein like 4)
- SH2D1A (SH2 domain containing 1A)
- SIRPG (signal regulatory protein gamma)
- SIT1 (signaling threshold regulating transmembrane adaptor 1)
- SLA (Src like adaptor)
- SLAMF1 (signaling lymphocytic activation molecule family member 1)
- SLAMF6 (SLAM family member 6)
- TAGAP (T cell activation RhoGTPase activating protein)
- TBX21 (T-box transcription factor 21)
- THEMIS (thymocyte selection associated)
- TIGIT (T cell immunoreceptor with Ig and ITIM domains)
- TNFSF8 (TNF superfamily member 8)
- TOMM20P2 (TOMM20 pseudogene 2)
- TRAC (T cell receptor alpha constant)
- TRAF3IP3 (TRAF3 interacting protein 3)
- TRAT1 (T cell receptor associated transmembrane adaptor 1)
- TRAV10 (T cell receptor alpha variable 10)
- TRAV14DV4 (T cell receptor alpha variable 14/delta variable 4)
- TRAV16 (T cell receptor alpha variable 16)
- TRAV17 (T cell receptor alpha variable 17)
- TRAV19 (T cell receptor alpha variable 19)
- TRAV2 (T cell receptor alpha variable 2)
- TRAV20 (T cell receptor alpha variable 20)
- TRAV21 (T cell receptor alpha variable 21)
- TRAV22 (T cell receptor alpha variable 22)
- TRAV23DV6 (T cell receptor alpha variable 23/delta variable 6)
- TRAV24 (T cell receptor alpha variable 24)
- TRAV25 (T cell receptor alpha variable 25)
- TRAV27 (T cell receptor alpha variable 27)
- TRAV29DV5 (T cell receptor alpha variable 29/delta variable 5)
- TRAV3 (T cell receptor alpha variable 3)
- TRAV35 (T cell receptor alpha variable 35)
- TRAV36DV7 (T cell receptor alpha variable 36/delta variable 7)
- TRAV4 (T cell receptor alpha variable 4)
- TRAV41 (T cell receptor alpha variable 41)
- TRAV5 (T cell receptor alpha variable 5)
- TRAV6 (T cell receptor alpha variable 6)
- TRBC1 (T cell receptor beta constant 1)
- TRBC2 (T cell receptor beta constant 2)
- TRBV14 (T cell receptor beta variable 14)
- TRBV15 (T cell receptor beta variable 15)
- TRBV18 (T cell receptor beta variable 18)
- TRBV19 (T cell receptor beta variable 19)
- TRBV2 (T cell receptor beta variable 2)
- TRBV27 (T cell receptor beta variable 27)
- TRBV30 (T cell receptor beta variable 30)
- TRBV9 (T cell receptor beta variable 9)
- TRDC (T cell receptor delta constant)
- TRDV1 (T cell receptor delta variable 1)
- TRGV10 (T cell receptor gamma variable 10 (non-functional))
- UBASH3A (ubiquitin associated and SH3 domain containing A)
- ZAP70 (zeta chain of T cell receptor associated protein kinase 70)
- ZNF831 (zinc finger protein 831)
